NANOGNB (NANOG neighbor homeobox)
Homo sapiens, ChEA3 tissue library, osteoblast

Content: genes co-expressed with the factor in samples of this tissue

Co-expressed genes (300):
MYH7B MRPS17P1 CATSPERG SYT17 RP11-74M13.4 ACTN4P2 CYP3A43 KIAA2012 MUC5B ATP9B ATXN3 CCDC125 SFTPB LRRC74B FAM153B ADGRD2 PTH2R STRC GRM6 GSG1 AIPL1 IL12RB1 PLIN5 MPIG6B RP11-624J6.2
OPRD1 RP11-307A17.2 IL9RP4 TMEM212 RP11-526A4.1 PRDM7 ATCAY TERB1 ZNF713 ZNF554 PLEKHD1 ACOXL IDO2 ZNF26 GIMAP1 RP11-1113L8.2 CD209 CFAP97D1 DNAH17 MIPOL1 RP11-382D8.5 DDX25 LINC02898 TOGARAM2 HELB
SPN AL023806.1 FRK RP11-124D2.7 FAM228B RPAP2 HLA-DQA1 HMGB1P8 LRRK1 SEC14L4 GYG2P1 CYP3A5 RP11-270M14.1 ADGRE2 SV2B UNC80 FSIP2 RBFOX3 ACTL11P NLRP12 ATP10B RGR WBP2NL SLC25A45 RP11-188P8.3
LYPD5 KRT18P1 ARHGAP8 RASSF6 TTC6 NOX5 LY9 GALR1 CD22 KIAA1328 RP11-221H10.1 NOS1 ZFR2 KPNA5 REL RP11-536C10.3 HCAR1 RP11-398A8.1 RP11-586D19.1 SACK1F SLC44A3-AS1 FAM241A CYSLTR1 DPY19L2P2 BEND2
WDPCP RP5-1000K24.2 TTC22 AC073333.1 MOG AKR1B15 RPL29P25 RP11-719K4.7 RP11-809N15.3 PARP15 LILRA2 RASEF CFAP54 ATP1A4 FCAR FAM186A RP11-308D16.2 RP11-153I24.5 E2F3P2 ZNF70 RDH16 AC010287.1 C16orf82 ALOX12P2 HTN1
GRAMD2A GDA SMPD4P1 RP1-140K8.3 NMNAT1 ADRA1A CLEC3A GADL1 CCL22 NANOG ASTN2 RP11-287F9.1 MGAT4C OR7D2 WFDC8 CRX ELOCP33 IQANK1 OR4B2P TRPM8 CFAP107 CLNK NWD1 SIDT1 SULT1B1
HYPK ZNF556 ZNF665 AC079753.4 COL9A1 SMIM31 PNPLA1 CYP17A1 ZC3H12D DEFB132 PIGL CES3 RP11-402K9.1 C4orf36 STK33 UBQLN3 MTCO1P4 RP11-399F4.1 RP4-717M23.2 FBXW10 SVOP KIR3DX1 RP1-85D24.3 HSD17B13 AC018717.2
HYAL6P HBM CYP4A11 NOPCHAP1 SPATS1 TCEAL4P1 KB-1562D12.2 RP11-568G20.2 HRG FCRL2 OLA1P3 GRHL2 C12orf76 RP11-347H15.1 TMEM225 OR11H1 VAV1 ZIK1P1 SEC14L6 CTB-167G5.6 RP1-76C18.1 NLRP8 NUGGC CYB5R5 ZNF382
CTD-2022H16.1 MTND4P11 SLFN12L UNC93A TMC5 FAM135B COL28A1 MUC6 CA5A EPHA10 SLC27A5 AMHR2 CTB-52I2.3 RP1L1 PTK6 GSX1 BASP1P1 AC002486.2 AKIRIN2P1 IGKV1OR22-1 IPPKP1 RBM22P5 TMEM182 SLC24A4 KIF6
RHEX CDH7 CHRNB4 RP11-169L17.3 LRRC57 RP11-748L13.2 DNAH2 KMO OR7G3 DNAH9 AC109344.1 SGSM1 AP005901.1 IZUMO2 FGD2 OR6K6 SLC35E3 DCDC1 NEK5 SLC6A19 NLRP13 APOC2 PRR30 RP11-460B17.1 ZBTB8B
GOLGA6L22 MTCO1P25 TCAM1P CR1 ASB18 NEU2 TRPM1 PIGR NR1H4 C2CD3 ZNF831 RP4-701O16.5 SCNN1G RP11-823P9.3 A2ML1 ZNF611 SPINK9 RP11-223J15.2 CYP2B7P ATAD3C RP11-321E2.2 RP4-576H24.2 RP11-529J17.3 TAF1L HMGB3P18
GABRP HTN3 RP11-589C21.1 GLIPR1L2 KLK10 CD300LG SHISAL2A RP11-361A23.3 TRBV6-8 AC007383.6 GPR142 KCNC2 FTO BP-2168N6.1 RPL21P122 SLC4A5 ECM1P1 AC005033.6 CALB1 CD84 TRPV3 USP17L27 USP17L28 USP17L29 USP17L30
